Organism: Homo sapiens
Source: Enrichr library ARCHS4 Kinases Coexp
Set type: genes whose expression correlates most with the named gene across public RNA-seq samples
Resource: http://amp.pharm.mssm.edu/archs4

Genes (299):
RAB3B, THAP5, OPN1SW, ZNF284, LSM12, EAF1, CAMK2D, DCUN1D1, SUGT1, PPP2R5C, AEBP2, DERL2, PRDX3, RP11-611O2.3, CALU, CNOT7, EFNA5, DPYSL2, C6orf62, PAPSS2, STT3A, ARID2, KPNA6, CAPZA1, EIF4E,
NT5DC3, PDS5B, SYT14, PCMTD2, CYP51A1, BLOC1S3, RSPRY1, EGR1, DNAJC3, SMU1, SRP9, RGPD5, TM4SF4, RO60, IFT80, RP11-16E23.4, SAR1A, CPE, SKP1, FICD, EHBP1, UBE2B, CPNE8, PRXL2C, TTR,
THRAP3, SENP5, STRN3, CTD-2272G21.2, ARHGAP1, DNAJC24, SNX24, TMEM126B, TRIM59, PSMA3, DYNLT3, SRSF3, SCG5, SKIL, ZDHHC2, SLC30A8, PCSK2, NHSL1, YWHAZ, ZNF518B, RP11-411B10.4, SRPRB, MIMS1, ZNF969P, SSR4,
DNAJA2, RAP2C, MCOLN3, JKAMP, ETFRF1, RBBP4, ATPSCKMT, SRP19, INS, SRSF6, DAAM1, C1orf210, CALM2, TBC1D24, TRA2A, EYA3, ATP6V1D, TIAL1, RP11-724O16.1, DNAJC16, TP53BP1, MAPK1IP1L, SBNO1, CXADR, MORF4L1,
CDC42BPA, TMEM33, OCLN, ENPP2, TULP4, NAA15, RP11-460G11.2, SRGAP2C, GOLIM4, BROX, PALS2, HNRNPH1, OR7E28P, RNF217, IAH1, PAM, NAA25, CTC-421K24.1, WTAP, PHKG1, TMEM209, OSTC, PTEN, GPRASP2, SUMO1,
C1orf56, CBR4, SLC30A7, C2orf76, RIN2, LIN7C, INO80D, MORF4L2, BCL10, ZDHHC8BP, ZFX, NR0B1, SLC48A1, EXPH5, XX-CR54.1, EIF2S3, SMAD2, RAB33B, FKBP9, PRELID3B, MAP3K13, GPR22, ZNF252P, TOR1AIP2, PEMT,
LARP4B, ELOVL6, WSB2, THUMPD1, TBL1XR1, ANKRD40, FAP, SERTAD4BP, N4BP2L2, PTBP2, ZNF451, ANP32E, SGCE, FAM234B, PAN3, PDCD4, PAFAH1B2, KMT2C, EIF1AD, GIPR, SERINC5, SYNGR4, G6PC2, SAMD8, PSMB5,
LCLAT1, SLC39A9, SLC35F5, SSR1, PFKFB2, GCNT4, EXOSC6, ELL2, PGGT1B, TENT5A, LYSMD1, GNAI3, OTUD6A, ETNK1, PSMD12, CHGB, CHP1, CACUL1, ING3, TXLNA, ERO1B, RP11-268I9.1, UBA6, CTTN, BAG4,
UBE4A, MOB1B, ATP8A2P2, NAA20, COMMD10, SCG3, HSPE1-MOB4, UBE2W, PNPO, FAM114A1, AKAIN1, ANKRD10, UGCG, TRIP11, ERGIC2, PCNP, MARCKS, ARL1, IER3IP1, CCNC, TMEM263, PPP6R3, NSF, CNEP1R1, PPP1CB,
SLC60A1, XRRA1, VPS45, CIROZ, EIF2S1, NUDT19, NUDT3, GAN, PHACTR2, ARMC1, C1orf174, PDXDC2P, POGLUT1, BMS1P16, RAB18, RAP2B, SYNJ2BP, ACOXL, INSR, TSC22D2, CNOT9, RAB22A, ARF6, UCN3, VSIG10,
PRPF39, SLC41A2, TMEM236, PGM3, FAM171B, TMTC3, CPEB4, SEC22B, CYSTM1, FAM76A, BET1, USP22, SUCLA2, PAX6, IRF2BP2, ERO1A, RAB3D, SPCS1, RP4-635E18.9, PTS, TVP23B, PER2, TMED4, NDUFA5, SLX4IP,
GCG, FNIP1, MTPAP, PCMTD1, SLC39A11, SAR1B, SCGN, IL20RA, HIGD1A, RWDD2B, TLK1, ZNF286A, MIER1, RAB21, DDAH1, RP11-386I23.1, MRPL42, TMEM41B, EVI5, RRP15, REEP3, CGRRF1, CARMIL1, DCLRE1C

Set: CSNK1A1 human kinase ARCHS4 coexpression
